# positive regulation of circadian sleep/wake cycle, wakefulness

Organism: Canis lupus familiaris
Source: Gene Ontology annotations
Aspect: biological process
Evidence codes: IEA electronic annotation

Any process that increases the frequency, or extent of the wakeful phase of the circadian sleep/wake cycle. The wakeful phase is the part of the circadian sleep/wake cycle where the organism is not asleep.

Genes annotated directly (1):
- NLGN1 (neuroligin 1): involved in, IEA

Identifier: GO:0010841
Parent terms: is a regulation of circadian sleep/wake cycle, wakefulness; is a positive regulation of circadian rhythm; is a positive regulation of behavior
Regulates: positively regulates circadian sleep/wake cycle, wakefulness
